GO term: peroxisome proliferator activated receptor signaling pathway
Species: Canis lupus familiaris
Database: Gene Ontology annotations
Description: A nuclear receptor-mediated signaling pathway initiated by a ligand binding to an intracellular peroxisome proliferator activated receptor (alpha, beta or gamma) of the nuclear receptor protein family, and ending with regulation of a downstream cellular process, e.g. transcription.
Identifier: GO:0035357
Synonyms: peroxisome proliferator activated receptor signalling pathway; peroxisome proliferator-activated receptor signaling pathway; PPAR signaling pathway
Parent terms: is a nuclear receptor-mediated signaling pathway
Aspect: biological process
Evidence codes: IBA biological aspect of ancestor; IEA electronic annotation; ISS sequence or structural similarity

Genes annotated directly (5):
- PPARA (peroxisome proliferator activated receptor alpha): involved in, ISS
- PPARG (peroxisome proliferator activated receptor gamma): involved in, ISS
- ALOXE3 (arachidonate lipoxygenase 3): involved in, IEA
- PDK3 (pyruvate dehydrogenase kinase 3): involved in, IEA
- FAM120B (family with sequence similarity 120 member B): involved in, IBA; IEA
